Cell type: style, flower
Species: Oryza sativa
Database: Plant Cell Marker DataBase
Plant Ontology: PO:0009074
Tissue: flower

Markers, experimental evidence (2):
- LOC4330641 (uncharacterized LOC4330641): PMID 33031564
- LOC4352785 (protein kinase PINOID-like): PMID 30918083, 30926655
